# congenital adrenal insufficiency

Organism: Rattus norvegicus
Source: Alliance of Genome Resources disease annotations
Evidence codes: IEA electronic annotation

An adrenal gland disease that is characterized by cortisol deficiency, hypoaldosteronism and excessive or insufficient sex hormones, has material basis in the mutation in the gene for 21-hydroxylase, 11beta-hydroxylase, 3beta-hydroxysteroid, 17alpha-hydroxylase or 20,22-desmolase.

Associated genes (1):
- Cyp11a1 (cytochrome P450, family 11, subfamily a, polypeptide 1): implicated via orthology, IEA based on CYP11A1 (Hsa)

Identifier: DOID:0050546
Synonyms: congenital adrenal insufficiency, with 46,XY sex reversal; CONGENITAL ADRENAL INSUFFICIENCY WITH 46, XY SEX REVERSAL OR 46,XY DISORDER OF SEX DEVELOPMENT-ADRENAL INSUFFICIENCY DUE TO CYP11A1 DEFICIENCY; congenital adrenal insufficiency, with 46,XY sex reversal, partial or complete; CYP11A1-RELATED CONDITION; P450scc deficiency
Parent terms: is a autosomal dominant disease; is a autosomal recessive disease; is a physical disorder; is a 46,XY complete gonadal dysgenesis; is a Adrenal Insufficiency
